Organism: Homo sapiens
Source: miEAA, miRTarBase mature

microRNAs (1):
- hsa-miR-26b-5p

microRNA set: ANKRD36BP1
